# abnormal amniotic fluid composition

Organism: Mus musculus (genes given as human orthologs)
Source: Harmonizome dataset MPO Gene-Phenotype Associations
Set type: phenotype
Association: gene-phenotype associations from phenotyping studies of knockout mice
Measurement: association by various assays depending on phenotype

any alteration in the expected chemical makeup of the watery liquid within the amnion that surrounds and cushions a growing fetus; normally, early in gestation, amniotic fluid is similar to maternal plasma, mainly water with electrolytes, and later in gestation, proteins, carbohydrates, lipids, phospholipids originating from the lungs, fetal cells, and urea are deposited in the fluid (Mammalian Phenotype Ontology, MP_0012172)

Genes (6):
- PKD2 (polycystin 2, transient receptor potential cation channel)
- SLC25A19 (solute carrier family 25 member 19)
- SLC5A3 (solute carrier family 5 member 3)
- SULT1E1 (sulfotransferase family 1E member 1)
- HSD11B1 (hydroxysteroid 11-beta dehydrogenase 1)
- PKD1 (polycystin 1, transient receptor potential channel interacting)

Link: http://www.informatics.jax.org/searches/Phat.cgi?id=MP:0012172
